GO term: cell-cell adhesion mediated by integrin
Species: Canis lupus familiaris
Database: Gene Ontology annotations
Description: The attachment of one cell to another cell via an integrin, a heterodimeric adhesion receptor formed by the non-covalent association of particular alpha and beta subunits.
Identifier: GO:0033631
Synonyms: cell-cell adhesion mediated by integrin complex
Parent terms: is a cell adhesion mediated by integrin; is a cell-cell adhesion
Aspect: biological process
Evidence codes: IBA biological aspect of ancestor; IEA electronic annotation

Genes annotated directly (6):
- ICAM1 (intercellular adhesion molecule 1): involved in, IBA
- ICAM3 (intercellular adhesion molecule 3): involved in, IBA; IEA
- ICAM4 (intercellular adhesion molecule 4): involved in, IBA; IEA
- ICAM5 (intercellular adhesion molecule 5): involved in, IBA; IEA
- LOC480476 (intercellular adhesion molecule 5): involved in, IBA
- VCAM1 (vascular cell adhesion molecule 1): involved in, IBA

Genes annotated directly: involved in, IEA (6):
PLPP3, ITGAM, ITGA2B, ITGA4, ADAM9, ITGAL
